# ZNF823 (zinc finger protein 823)

Organism: Homo sapiens
Source: ChEA3 tissue library, ovary
Content: genes co-expressed with the factor in samples of this tissue

Co-expressed genes (300):
SOCS2P2, PDLIM1P1, RP11-857B24.3, RP11-76H14.2, RP11-359P18.6, CUBNP2, DNAJA1P5, ANKRD26P4, ANAPC10, RP1-106C24.1, MTND5P31, SLC16A1P1, PSMC1P4, RP11-402P6.5, RPL23AP62, SIGLEC27P, RNASE11, ATP5PDP2, RP11-333E13.2, PRNT, OR7E46P, MAGEB4, ZFYVE9P1, CTC-209L16.1, MTND5P14,
GRAMD4P1, KB-226F1.5, ART1, MTND4P27, RP11-134E15.1, MTCO1P43, RP11-374I15.1, RP11-1149M3.2, IGKV1D-22, TRIM64EP, RP11-296O14.2, CTD-2012B7.1, RP11-177N22.2, HMHB1, RP11-638I8.1, RP11-478C6.5, POU5F1P5, MTND6P22, NTMT2, IGHV1-17, AFG1L, AGGF1P10, POC1B, KLKP1, OR5E1P,
ABRA, SLC12A5, GTF2IP9, FAHD2P1, EEF1GP8, RP11-478B11.2, AKNAD1, RHOQP3, RP11-831H9.11, RPL21P106, RP11-745H7.1, RP11-215A21.2, RP11-1J11.1, XRCC6P4, ADAM6, SRA1, CTD-3105H18.4, OTUD4P1, FDPSP2, SLC35F3, PCGF7P, RP11-83A24.1, NDUFB8P2, RP11-885L14.1, RP11-44F14.1,
ABCC8, RPE65, C1GALT1P1, CICP8, GLUD1P4, VDAC1P13, ZFP1, ARHGEF35, AHCYP3, MTND1P20, SSX1, CTC-499B15.1, RP11-97C18.1, CFL1P7, AP004289.2, CHMP6, SLC51A, AC009541.1, IGKV1OR9-1, RP4-640E24.1, CARS1P2, ATP5F1AP7, ZNF845, RP11-382D8.5, AC016712.1,
SUOX, RP11-182J1.14, PMS2P6, TUBGCP6, HNRNPH1P1, XIRP1, MTND4LP7, OR2Q1P, PCDHAC1, PCDHGA1, ATP4A, OR2T35, RP11-558F24.2, NOM1, RP5-1047A19.6, IGSF5, ACTG1P16, DDN, SPI1, CCNL2P1, CTC-278L1.1, WNT8B, RP11-766H1.1, IGLC7, ANP32BP1,
PSMD14, ALOX12, AC074019.2, GAPDHP68, MTND1P6, NFU1, AC087762.1, AC060834.2, HCG4P7, RP1L1, RPS3AP26, AVPR1A, XCL2, SEC14L3, COMMD10, ATP6V1C1, DYNLL1P4, ZNF136, RP11-428P16.2, UBE2CP3, AC022182.2, RP11-410L14.1, RP11-154D6.2, TSNAX-DISC1, AL513412.1,
SRP72P1, MTCO3P29, PHEX, KLF7P1, RPL13P6, RHD, RPS3AP54, PRAMEF19, DHX8, MTCO3P10, C5orf22, SPC24, SLC17A7, CLK4, KCNJ14, CNTNAP3P1, PCTP, ZNF570, TRBV4-1, MRPS18C, ELP4, BFAR, ZNF488, PRSS55, ALG11,
TSFM, ARL5C, CALCRL, IGFL4, TAF12, ABHD6, PUS3, RP11-211N8.6, RP3-375P9.2, ZNF700, ERP44, RBM17P3, RP11-378J18.10, HSBP1, BCAS2P1, TCEAL4, RP3-403A15.1, PIGF, PIH1D1, CLTRN, TAS2R18P, TOR1AIP1, MYOM2, ZNF561, TRAV12-2,
CTTNBP2NL, ZNF33B, RP11-536L3.4, AC109829.2, OR7D2, RP4-725G10.4, MRAP2, DIRC3, ADCK1, RP11-267M23.6, ZNF222, MYH2, RP11-536C10.11, TMEM105, RHBDD1, S100Z, RP11-75L1.6, TSPAN11, ADAMTS3, B3GNT4, RINL, MTND1P2, UBE2CP1, CTRC, ANXA7,
ZNF430, RP11-159D12.5, TIGAR, ZNF625-ZNF20, RP11-744K17.8, RP11-335F8.2, ZNF184, PTER, RP11-956A19.1, ADCY1, CTD-2311A18.1, SRI, AC006042.8, ARF6, CTD-2561J22.2, CLIC1, ZNF441, MYOZ3, CFAP68, YIPF1, ANKRD34C, GGPS1, ZNF559-ZNF177, ZNF484, COA7,
RP11-694O4.1, PLS1, POLR1H, ZSCAN9, ZNF816, ZNF726, GSKIP, GOLGA7B, RP11-63P12.2, CIBAR2, KLHL41, PLA2G10, TCTN3, ZCCHC8, HNRNPCP4, FAM90A2P, AC002984.2, USP28, ZNF564, RP11-631M21.7, RP11-16F15.2, MTCO1P42, TADA1, MTND5P18, CRADD,
RP1-138B7.4, CTD-2516K3.3, RP4-612B18.1, RPL21P65, BIN3, CHIAP2, COPS4, TLCD4-RWDD3, RP11-618P13.1, EIF4A2P4, RPL7AP10, RPL7P26, LRTM1, RPL34P18, AC008810.1, AL135745.1, FAM110D, IGLV8-61, DHX32, E2F5, LDHAP2, SLC25A53, RP11-383G10.3, CLRN3, BEND7
